Lingulaulax polyedra: curated Gene Ontology annotations
Source: UniProt-GOA
Evidence codes: IDA direct assay

bioluminescence (biological process, GO:0008218)
- O77206 (Dinoflagellate luciferase): involved in, IDA PMID:7197271

luciferin monooxygenase activity (molecular function, GO:0045289)
- O77206: enables, IDA PMID:7197271

oxidoreductase activity, acting on single donors with incorporation of molecular oxygen, incorporation of one atom of oxygen (internal monooxygenases or internal mixed function oxidases) (molecular function, GO:0016703)
- O77206: enables, IDA PMID:7197271
